Gene set: Endogenous TLR signaling
Species: Homo sapiens
Database: Harmonizome dataset PID Pathways
Link: http://public.ndexbio.org/#/network/d8777e16-6191-11e5-8ac5-06603eb7f303
Set type: pathway
Association: protein-pathway associations from curated pathways
Measurement: association by literature curation

Genes (24):
- VCAN (versican)
- BGN (biglycan)
- TLR1 (toll like receptor 1)
- S100A8 (S100 calcium binding protein A8)
- IKBKG (inhibitor of nuclear factor kappa B kinase regulatory subunit gamma)
- IRAK4 (interleukin 1 receptor associated kinase 4)
- IKBKB (inhibitor of nuclear factor kappa B kinase subunit beta)
- TICAM1 (TIR domain containing adaptor molecule 1)
- TIRAP (TIR domain containing adaptor protein)
- IRAK2 (interleukin 1 receptor associated kinase 2)
- CHUK (component of inhibitor of nuclear factor kappa B kinase complex)
- SFTPA1 (surfactant protein A1)
- IRAK1 (interleukin 1 receptor associated kinase 1)
- TLR6 (toll like receptor 6)
- TLR4 (toll like receptor 4)
- MYD88 (MYD88 innate immune signal transduction adaptor)
- TLR2 (toll like receptor 2)
- S100A9 (S100 calcium binding protein A9)
- TLR3 (toll like receptor 3)
- LY96 (lymphocyte antigen 96)
- HMGB1 (high mobility group box 1)
- CD14 (CD14 molecule)
- RHOA (ras homolog family member A)
- HSPD1 (heat shock protein family D (Hsp60) member 1)
